Set: glutathione transferase activity (GO:0004364)
Species: Caenorhabditis elegans
Database: WormEnrichr library GO Molecular Function AutoRIF Predicted zscore
Set type: genes predicted for the term from their co-expression with genes already linked to it

Genes (199):
abts-3, acr-12, acy-1, aex-3, ags-3, apt-9, arcp-1, attf-4, B0563.6, bath-38, bug-1, C02F5.12, C05E11.3, C06E7.2, C17H11.6, C29H12.6, C35E7.2, ceh-20, ceh-6, cest-19, cha-1, che-12, che-2, ckk-1, clh-2,
cnb-1, cpna-5, daf-19, dep-1, DH11.5, dop-5, dsh-1, eat-16, egl-30, eri-12, exp-2, F02C12.2, F07A5.4, F10E7.9, F19C6.2, F20C5.6, F20D6.8, F21C10.3, F28E10.1, F33G12.6, F38B7.3, F44G4.7, F53C3.4, F54E4.3, F54G2.1,
F56F10.2, F57A8.1, F57C7.4, F58D5.5, flp-15, frm-8, gar-2, gcy-32, gcy-35, glb-24, glc-3, glr-1, glr-5, gmeb-1, gpr-158, grk-1, H10D18.1, hlh-30, hpk-1, ilcr-1, inpp-1, islo-1, jip-1, jnk-1, K02A6.3,
K02F2.5, K04E7.1, K04F10.2, K05F1.6, K09F5.6, kcnl-1, kcnl-3, kvs-2, ldb-1, lgc-39, lgc-4, lge-1, lim-4, lin-59, lron-6, M02E1.1, M03A1.8, madd-4, magu-2, mapk-15, mcp-1, mdl-1, mec-17, mec-18, mec-3,
mec-7, mec-9, mfsd-6, miz-1, nca-2, nex-4, nhr-1, nhr-100, nhr-19, nhr-20, nhr-4, nhr-46, nhr-49, nhr-59, nhr-95, nlf-1, nlp-21, nlp-99, nlr-1, nmtn-1, npr-2, nrx-1, osm-5, pde-4, pghm-1,
pmk-2, pmk-3, ptp-1, ptp-3, qui-1, R05G6.10, R06C1.6, R11D1.7, R13H7.2, rbf-1, rga-6, rgs-1, rgs-6, sad-1, sem-4, ser-2, shk-1, snet-1, snt-4, snx-27, sol-1, somi-1, sphr-1, spv-1, sre-23,
srsy-2, sup-37, syd-1, syd-9, T06E4.7, T10B5.4, T14B1.1, T27A10.2, tag-180, tbc-16, tbc-18, tbx-2, tmem-132, tpan-1, trk-1, tsp-7, twk-17, twk-43, twk-48, tyra-3, unc-10, unc-103, unc-104, unc-115, unc-14,
unc-18, unc-2, unc-25, unc-36, unc-41, unc-73, unc-79, unc-80, unc-86, vab-3, W06H8.6, wdr-54, Y102A11A.9, Y106G6G.2, Y54E10BL.3, Y71A12B.18, Y73F8A.5, zag-1, ZC239.6, ZC443.3, ZC443.4, ZK54.3, ZK742.4, znf-474
